# endoplasmic reticulum tubular network

Organism: Candida parapsilosis CDC317
Source: Gene Ontology annotations
Aspect: cellular component
Evidence codes: IEA electronic annotation

A subcompartment of the endoplasmic reticulum consisting of tubules having membranes with high curvature in cross-section.

Genes annotated directly (1):
- CPAR2_107070 (nucleoporin): located in, IEA

Further genes annotated to more specific terms (7):
- ARE2 (sterol acyltransferase)
- CHO2 (phosphatidylethanolamine N-methyltransferase)
- CPAR2_805730 (uncharacterized protein)
- ERG11 (sterol 14-demethylase)
- KAR2 (Hsp70 family ATPase)
- LRO1 (phospholipid:diacylglycerol acyltransferase)
- OLE1 (stearoyl-CoA 9-desaturase)

Identifier: GO:0071782
Synonyms: ER tubular network
Parent terms: is a endoplasmic reticulum subcompartment
Child terms with annotated genes: cortical endoplasmic reticulum (8)
